Organism: Homo sapiens
Source: miEAA, NPInter mature

microRNAs (8):
- hsa-miR-17-3p
- hsa-miR-193a-3p
- hsa-miR-2276-3p
- hsa-miR-3184-5p
- hsa-miR-423-3p
- hsa-miR-486-3p
- hsa-miR-647
- hsa-miR-762

microRNA set: IQSEC3
